acetate CoA-transferase complex
Escherichia coli K-12, Gene Ontology annotations

A heterotetrameric enzyme complex made up of two alpha subunits and two beta subunits. Part of the acetyl-CoA carboxylase complex. Catalyzes the transfer of a carboxyl group to form malonyl-CoA.

Identifier: GO:0009329
Parent terms: is a transferase complex; part of acetyl-CoA carboxylase complex
Aspect: cellular component
Evidence codes: IBA biological aspect of ancestor; IDA direct assay

Genes annotated directly (2):
- accA (acetyl-CoA carboxyltransferase subunit alpha): part of, IDA PMID:1355089
- accD (acetyl-CoA carboxyltransferase subunit beta): part of, IDA PMID:1355089; IBA
